# malformation of the heart and great vessels

Organism: Homo sapiens
Source: Harmonizome dataset GWASdb SNP-Phenotype Associations
Set type: phenotype
Association: gene-phenotype associations by manual GWAS curation
Measurement: genetic association by data aggregation from genome-wide association and other genetic association studies

Genes (319):
MYH6, KIAA1755, CD46, CCDC141, SYT10, MAML3, FADS1, ZNF385D, NHERF2, AKAP13, ESRRG, HSPB7, CHRM2, EXT1, NKX2-5, HLA-B, NRP1, BAG3, CSMD1, PIEZO1, CEP85L, SLC17A3, NRG1, LPA, CTNNA3,
REXO4, LINGO2, LAMA1, FNDC3B, ZBTB17, RFX4, HECTD4, GPC5, NCAM1, CPNE8, ITPRID2, RYR1, NAA25, COL17A1, PTPN11, MYLK, HCG22, TNNT2, TFPI, ZBTB16, LOC100506901, ATXN2, TNFRSF1A, IPMK, AXIN1,
SH2B3, RUNX1, RBFOX1, FAM149B1, ADD2, PDIA2, LMNTD2, PDE11A, UTRN, CERS6, MAOA, DHX16, PKD1L3, RAF1, MACROD2, FGF1, CPNE5, FAM133A, CD44, CSF1R, NTM, IFIT1B, TMEM135, PADI3, NTRK2,
DYNC2H1, STK36, SLC1A2, RPS6KA1, HTT-AS, SLC35F1, WWOX, IL12B, RARRES1, ADAMTS14, CNKSR3, ACTN4, ATP6V1C2, LDLRAD3, FBXL17, PAIP2B, DOCK9, DLC1, CNTN5, CD36, COL28A1, PRKCE, GIGYF1, PTPN14, ZNF204P,
RBMS3, FMN2, ABL2, KCNMA1, LNPK, FBXL18, NUGGC, DYSF, EGFLAM, CLCNKA, NPAS3, UCK2, PHF11, LOC100507053, CCN4, SCML4, SCN11A, MORC1, MTDH, OSBP2, MEST, SERPINI1, BCL2, DCP1A, NTRK3,
SCD5, SMAD3, MARCHF1, AKAP6, CFTR, TMEM132D, DAB2IP, DLGAP1, TDP2, CLINT1, FABP7, DNAJC7, CA10, EFNA5, KYNU, SHISA9, ARRB1, PRKG1, ARMC2, MAPK1, TNFRSF11B, ST8SIA2, FMN1, NCAM2, DOCK4,
ITPR2, MAGI1, APCDD1L, CYTH1, CHD6, CMYA5, KIAA1549L, PIEZO2, CTNNA2, KCNB2, ELAVL2, TP73, WDR86, LGALS4, CNPY3, PRKAR2B, LDAH, MYO5B, RASGRF1, ARHGEF3, CACNB4, CALCR, NCEH1, ULK4, TK1,
PTK2, MAP2, MYH11, VWC2L, ANKRD33B, MBD5, CDH4, ZFPM2, SCARA3, CACNA1C, PARP12, SOX5, DPYD, DMD, EPB41L4A, VWA3B, GALNT17, EBF1, SLC38A8, RALYL, TENM4, SLC35F3, MCTP2, HS3ST4, P2RX7,
MCPH1, SEZ6L, LOC145845, KLHL21, MTPN, GABRR1, SEC31B, BMERB1, KLHL1, TCF21, ALK, NELL1, TGFB2, ROBO2, PPP6R1, XDH, CHN1, TMEM87B, CHN2, PPARD, B4GALT1, ITGA1, NCOA1, ERBB4, MAP3K5,
CACNB2, PLCG2, PPP2R2B, ITGA9, SERPINB11, HSD17B12, CYFIP2, RAB40C, EML6, ACTA2, SGCZ, ALG9, TCF7L1, CDHR5, NKAIN2, MPZL1, LINC02873, SPATA17, PIGQ, SSUH2, LAMB1, PPM1H, LHFPL3, FAS, RASSF8,
CDH18, TMEM232, CAMK2D, TMEM258, RNLS, ANTXR1, ZNF516, GLRX3, TNFRSF10D, AGPAT5, CLMN, CPQ, NCALD, PSORS1C3, TRIM67, FGF13, OPCML, DLG2, GRM5, VAV3, DCDC2, ACYP2, TRPM5, FAXC, COL25A1,
PIP5K1B, SULT2A1, KCNIP4, FHIT, LIN7A, FADS2, ZNF532, GALNT13, TOPAZ1, ATP1A2, IDE, EYS, OSTM1, SHC4, UBLCP1, SDHA, UGT3A2, CAMK4, SPEG, KIF26B, ADORA3, TBC1D2B, LOC100507462, NIPBL, SPEN-AS1,
CRYAB, CENPO, FBXW11, SIPA1L1, TAFA2, SCN10A, POU2F1, FBXO38, NACA, PRPF3, NCKIPSD, ATRNL1, PAPSS1, IP6K2, MMS19, MSI1, PPP4C, NAE1, SLC25A20

Link: http://jjwanglab.org/gwasdb/gwasdb2/gwasdb2/go_trait/HP:0002564
